Organism: Homo sapiens
Source: GenCC gene-disease validity submissions

Genes (1):
- ANG (angiogenin): definitive (autosomal dominant, Ambry Genetics); limited (autosomal dominant, ClinGen) PMID:15557516 PMID:16501576; strong (autosomal dominant, Genomics England PanelApp); strong (autosomal dominant, Labcorp Genetics (formerly Invitae)) PMID:16501576 PMID:17886298

Disease: amyotrophic lateral sclerosis type 9
Identifier: MONDO:0012753
